nephron morphogenesis
Bos taurus, Gene Ontology annotations

The process in which the anatomical structures of the nephron are generated and organized. A nephron is the functional unit of the kidney.

Identifier: GO:0072028
Parent terms: is a anatomical structure morphogenesis; part of kidney morphogenesis; part of nephron development
Child terms with annotated genes: mesenchymal stem cell maintenance involved in nephron morphogenesis (1); comma-shaped body morphogenesis (1); S-shaped body morphogenesis (2); nephron epithelium morphogenesis (27); metanephric nephron morphogenesis (8)
Aspect: biological process
Evidence codes: IEA electronic annotation

Genes annotated directly (1):
- SIX2 (SIX homeobox 2): involved in, IEA

Further genes annotated to more specific terms (26):
- BMP4 (bone morphogenetic protein 4)
- CITED1 (Cbp/p300 interacting transactivator with Glu/Asp rich carboxy-terminal domain 1)
- FGF1 (fibroblast growth factor 1)
- FGF2 (fibroblast growth factor 2)
- GATA3 (GATA binding protein 3)
- GREM1 (gremlin 1, DAN family BMP antagonist)
- HES1 (hes family bHLH transcription factor 1)
- HOXA11 (homeobox A11)
- HS3ST3A1 (heparan sulfate-glucosamine 3-sulfotransferase 3A1)
- HS3ST3B1 (heparan sulfate-glucosamine 3-sulfotransferase 3B1)
- IRX1 (iroquois homeobox 1)
- IRX2 (iroquois homeobox 2)
- IRX3 (iroquois homeobox 3)
- KLHL3 (kelch like family member 3)
- LGR4 (leucine rich repeat containing G protein-coupled receptor 4)
- NOG (noggin)
- OSR1 (odd-skipped related transcription factor 1)
- PAX2 (paired box 2)
- PKD1 (polycystin 1, transient receptor potential channel interacting)
- SALL1 (spalt like transcription factor 1)
- SIX1 (SIX homeobox 1)
- SMO (smoothened, frizzled class receptor)
- TCF21 (transcription factor 21)
- TMEM59L (transmembrane protein 59 like)
- WNK4 (WNK lysine deficient protein kinase 4)
- WT1 (WT1 transcription factor)
